Organism: Homo sapiens
Source: ChEA3 tissue library, lung
Content: genes co-expressed with the factor in samples of this tissue

Co-expressed genes (300):
ZNRD2, MRPL39, C18ORF21, EEF1E1, C11orf98, DPY30, SDHAF3, DGUOK, MTERF3, GRPEL1, RPP21, AK6, NOL7, PINX1, GEMIN7, PEX3, STYXL1, PSMB1, PSPHP1, EXOSC8, EIF3M, NXT1, SNRPD2, PSMA1, NGDN,
TIMM23, MRPL36, NOSIP, RPF2, SNRPC, RP11-208G20.2, NCBP2AS2, TMEM216, NDUFB3, POLR1F, MRPL34, VTA1, AIMP2, METTL5, NDUFA13, NDUFA12, LSM6, PSMA7, MRPL22, STRA13, NDUFC1, LSM2, ROMO1, PSMA2, YAE1,
DNAJC19, THYN1, MED10, MDH1, NR2C2AP, TMEM126A, CCDC126, PSMD13, RIOK1, ABT1, RPP40, ANAPC10, COMMD1, TMA16, UQCC4, EIF6, C19orf53, PDCL3, SLIRP, EXOSC1, UNC50, NDUFA11, SSBP1, EXOSC5, MRPS12,
MRPL1, HAUS7, NDUFB8, MRPL32, MRPS14, YJU2, PSMA3, BUD23, MRPL55, NTMT1, FAM174C, LENG1, HIKESHI, PSMB5, NDUFA8, MRPL27, PSMG3, NDUFB9, SPCS2, PDE6D, NEDD8, AC024592.12, METTL23, NDUFB7, TOMM5,
COA3, PBDC1, RPL36AL, COX5B, PSME2, MPHOSPH6, PSMB3, WDR83OS, CIAO2A, TMEM267, PSMB2, NDUFS8, TIMM8A, CCDC167, ZSCAN16, NDUFAB1, H3-3B, TEFM, RPL7P32, COXFA4, RP11-270C12.3, H2AZ1, COMMD5, BUD31, MRPL21,
LAMTOR5, SDHD, UQCR11, MRPS7, SNRNP27, ATP5MC1, TTC1, POLR2K, TGDS, ATP5PO, PSMB6, SRPRB, CLP1, MRPL13, UQCRQ, TRMT112, ORC5, ALG5, PAK1IP1, HAUS1, MRPL18, TXNDC9, NUBP1, PIH1D1, MRPS24,
RAE1, NHP2, SIVA1, TRAPPC4, SAAL1, SLC25A5, PPIAP21, NOP16, GCDH, POLR1H, DCAF13, SUPT3H, LAMTOR2, NAA20, SLC67A1-AS, CYCS, CLPP, MRPL50, TEX30, TAF11, NDUFB6, PDCD2L, RPA3, BEX5, ABRACL,
MRPS18C, SUMO1, RPL7P6, NDUFC2-KCTD14, MRPL15, CCDC12, NDUFA1, MRPS18A, CHCHD7, RBMX2, GTF3A, BANF1, DHPS, MRPS9, PTS, ELOF1, RPL26L1, MRPS26, OCIAD2, EEF1AKMT1, NME1, NUDT1, GLRX2, MCEE, PSMC2,
MICOS13, PAM16, RPP38, POLR2G, SURF2, C14orf119, MIF, TMEM14A, CLIC1, ISCA2, ELOB, CCDC59, RP11-646D13.1, SBDSP1, PRDX2, TFPT, SNRPA1, PET100, LTV1, NDUFV2, SF3B5, COX16, BEX2, IFT43, TIMM21,
GMNN, EXOSC4, PSMA5, ARL4A, DUSP12, TMEM177, TXNDC12, DUSP23, SDHB, DUSP11, PSMC1P1, MDP1, DRG1, SGF29, LAGE3, MRPL2, TP53RK, PSMG1, CTC-487M23.8, QDPR, C11orf58, TMEM208, HMBS, CYC1, ABITRAM,
MRPL58, PTRH2, ZNF576, MRPL54, TXNL1, PRSS3, FDX2, RPL36, TOMM6, MRPL38, ZNF706, EXOSC7, ECE2, TMEM11, PDZD11, MRPS22, TMEM147, RBM34, RP11-599B13.6, PET117, ANAPC13, PSMC3, MYDGF, MRPL51, NUP42,
PYURF, STEAP1B, COX6B1, PHLDA2, RFC2, PSMD7, ZNF815P, COMMD8, UTP11, DCPS, TMSB4XP8, ATRAID, INTS12, CFAP20, ZNF593, TMEM242, ELAC1, SELENOH, COPE, CSNK2B, TIMMDC1, POP4, COPS8, COX6C, SFT2D1

Transcription factor: TBP (TATA-box binding protein)
